# m7G(5')pppN diphosphatase complex

Organism: Rattus norvegicus
Source: Gene Ontology annotations
Aspect: cellular component
Evidence codes: IEA electronic annotation; ISO sequence orthology

A homodimeric protein complex that catalyzes the reaction: 7-methylguanosine-5'-triphospho-5'-pholynucleotide + H20 = 7-methylguanosine-5'-phosphate + polynucleotide.

Genes annotated directly (1):
- Dcps (decapping enzyme, scavenger): part of, IEA; ISO

Identifier: GO:0106095
Synonyms: 7-methylguanosine-5'-triphospho-5'-polynucleotide 7-methylguanosine-5'-phosphohydrolase enzyme; DCS1 decapping scavenger complex; M(7)G(5')pppN pyrophosphatase enzyme; m7G(5')pppN diphosphatase enzyme; m7G(5')pppN pyrophosphatase enzyme
Parent terms: is a phosphatase complex
